# DNA-binding transcription activator activity, RNA polymerase II-specific

Organism: Nakaseomyces glabratus CBS 138
Source: Gene Ontology annotations
Aspect: molecular function
Evidence codes: IDA direct assay; IEA electronic annotation

A DNA-binding transcription factor activity that activates or increases transcription of specific gene sets transcribed by RNA polymerase II.

Genes annotated directly (1):
- HAP1A: enables, IDA PMID:35050001

Genes annotated directly: enables, IEA (4):
AP1 CAGL0H03751g SKN7 SWI6

Identifier: GO:0001228
Synonyms: RNA polymerase II transcription regulatory region sequence-specific DNA binding transcription factor activity involved in positive regulation of transcription; transcriptional activator activity, RNA polymerase II transcription regulatory region sequence-specific DNA binding
Parent terms: is a DNA-binding transcription factor activity, RNA polymerase II-specific; is a DNA-binding transcription activator activity
